ZNF460
Homo sapiens, Enrichr library BioPlex 2017

Set type: proteins that physically interact with the named protein or belong to its complex
Resource: http://bioplex.hms.harvard.edu/

Genes (16):
- DCAF8 (DDB1 and CUL4 associated factor 8)
- EFEMP1 (EGF-like fibulin extracellular matrix protein 1)
- GPR156 (G protein-coupled receptor 156)
- PRG2 (proteoglycan 2, pro eosinophil major basic protein)
- PRICKLE3 (prickle planar cell polarity protein 3)
- RGS3 (regulator of G protein signaling 3)
- RPF1 (ribosome production factor 1 homolog)
- SDC2 (syndecan 2)
- TINAG (tubulointerstitial nephritis antigen)
- TRIM28 (tripartite motif containing 28)
- VWCE (von Willebrand factor C and EGF domains)
- ZNF264 (zinc finger protein 264)
- ZNF324B (zinc finger protein 324B)
- ZNF408 (zinc finger protein 408)
- ZNF550 (zinc finger protein 550)
- ZNF785 (zinc finger protein 785)
